SCARNA22 (Homo sapiens): relations recorded in curated interaction databases

SCARNA22 interacts with AATF (BioGRID) [PMID 22751105]; ACTB (BioGRID) [PMID 22751105]; ADAR (BioGRID) [PMID 22751105]; ARHGAP4 (BioGRID) [PMID 22751105]; ATF1 (BioGRID) [PMID 22751105]; ATP5F1B (BioGRID) [PMID 22751105]; BAZ1B (BioGRID) [PMID 22751105]; CCAR2 (BioGRID) [PMID 22751105]; CDC5L (BioGRID) [PMID 22751105]; CDKN2AIP (BioGRID) [PMID 22751105]; CHERP (BioGRID) [PMID 22751105]; CSTF3 (BioGRID) [PMID 22751105]; DDX1 (BioGRID) [PMID 22751105]; DDX17 (BioGRID) [PMID 22751105]; DDX18 (BioGRID) [PMID 22751105]; DDX21 (BioGRID) [PMID 22751105]; DDX24 (BioGRID) [PMID 22751105]; DDX31 (BioGRID) [PMID 22751105]; DDX5 (BioGRID) [PMID 22751105]; DDX50 (BioGRID) [PMID 22751105]; DDX54 (BioGRID) [PMID 22751105]; DHX37 (BioGRID) [PMID 22751105]; DHX9 (BioGRID) [PMID 22751105]; EWSR1 (BioGRID) [PMID 22751105]; EZR (BioGRID) [PMID 22751105].
SCARNA22 interacts with FUS (BioGRID) [PMID 22751105]; GNL3 (BioGRID) [PMID 22751105]; GPATCH4 (BioGRID) [PMID 22751105]; GTF3C4 (BioGRID) [PMID 22751105]; HADHA (BioGRID) [PMID 22751105]; HDLBP (BioGRID) [PMID 22751105]; HNRNPA1 (BioGRID) [PMID 22751105]; HNRNPA3 (BioGRID) [PMID 22751105]; HNRNPAB (BioGRID) [PMID 22751105]; HNRNPC (BioGRID) [PMID 22751105]; HNRNPD (BioGRID) [PMID 22751105]; HNRNPH1 (BioGRID) [PMID 22751105]; HNRNPK (BioGRID) [PMID 22751105]; HNRNPL (BioGRID) [PMID 22751105]; HNRNPM (BioGRID) [PMID 22751105]; HNRNPR (BioGRID) [PMID 22751105]; HNRNPU (BioGRID) [PMID 22751105]; HNRNPUL2 (BioGRID) [PMID 22751105]; HP1BP3 (BioGRID) [PMID 22751105]; HSD17B4 (BioGRID) [PMID 22751105]; HSP90AB1 (BioGRID) [PMID 22751105]; HSPD1 (BioGRID) [PMID 22751105]; IFI16 (BioGRID) [PMID 22751105]; ILF2 (BioGRID) [PMID 22751105]; ILF3 (BioGRID) [PMID 22751105].
SCARNA22 interacts with KHSRP (BioGRID) [PMID 22751105]; LMNA (BioGRID) [PMID 22751105]; LMNB1 (BioGRID) [PMID 22751105]; MECP2 (BioGRID) [PMID 22751105]; MPHOSPH10 (BioGRID) [PMID 22751105]; MYBBP1A (BioGRID) [PMID 22751105]; NCL (BioGRID) [PMID 22751105]; NOL10 (BioGRID) [PMID 22751105]; NOLC1 (BioGRID) [PMID 22751105]; NONO (BioGRID) [PMID 22751105]; NOP56 (BioGRID) [PMID 22751105]; NOP58 (BioGRID) [PMID 22751105]; NUMA1 (BioGRID) [PMID 22751105]; NUP93 (BioGRID) [PMID 22751105]; PARP1 (BioGRID) [PMID 22751105]; PBRM1 (BioGRID) [PMID 22751105]; PCF11 (BioGRID) [PMID 22751105]; PDCD11 (BioGRID) [PMID 22751105]; PDS5A (BioGRID) [PMID 22751105]; PES1 (BioGRID) [PMID 22751105]; PKP2 (BioGRID) [PMID 22751105]; PLRG1 (BioGRID) [PMID 22751105]; POLR1A (BioGRID) [PMID 22751105]; POLR1G (BioGRID) [PMID 22751105]; POP1 (BioGRID) [PMID 22751105].
SCARNA22 interacts with PRKDC (BioGRID) [PMID 22751105]; PRPF19 (BioGRID) [PMID 22751105]; PRPF6 (BioGRID) [PMID 22751105]; PSIP1 (BioGRID) [PMID 22751105]; PSPC1 (BioGRID) [PMID 22751105]; PTBP1 (BioGRID) [PMID 22751105]; RAD50 (BioGRID) [PMID 22751105]; RANGAP1 (BioGRID) [PMID 22751105]; RAVER1 (BioGRID) [PMID 22751105]; RBBP4 (BioGRID) [PMID 22751105]; RBM10 (BioGRID) [PMID 22751105]; RBM14 (BioGRID) [PMID 22751105]; RBM14-RBM4 (BioGRID) [PMID 22751105]; RBM25 (BioGRID) [PMID 22751105]; RBMX (BioGRID) [PMID 22751105]; RPN1 (BioGRID) [PMID 22751105]; RRP1 (BioGRID) [PMID 22751105]; RRP12 (BioGRID) [PMID 22751105]; RUVBL2 (BioGRID) [PMID 22751105]; SART3 (BioGRID) [PMID 22751105]; SDAD1 (BioGRID) [PMID 22751105]; SF3A1 (BioGRID) [PMID 22751105]; SF3B1 (BioGRID) [PMID 22751105]; SF3B2 (BioGRID) [PMID 22751105]; SF3B3 (BioGRID) [PMID 22751105].
SCARNA22 interacts with SFPQ (BioGRID) [PMID 22751105]; SMARCA4 (BioGRID) [PMID 22751105]; SMARCA5 (BioGRID) [PMID 22751105]; SMC1A (BioGRID) [PMID 22751105]; STRBP (BioGRID) [PMID 22751105]; SUN2 (BioGRID) [PMID 22751105]; SYNCRIP (BioGRID) [PMID 22751105]; TARDBP (BioGRID) [PMID 22751105]; TBL3 (BioGRID) [PMID 22751105]; TMPO (BioGRID) [PMID 22751105]; TOP1 (BioGRID) [PMID 22751105]; TOP2B (BioGRID) [PMID 22751105]; TOR1AIP1 (BioGRID) [PMID 22751105]; USP39 (BioGRID) [PMID 22751105]; UTP3 (BioGRID) [PMID 22751105]; VIM (BioGRID) [PMID 22751105]; XRCC5 (BioGRID) [PMID 22751105]; XRCC6 (BioGRID) [PMID 22751105]; ZFR (BioGRID) [PMID 22751105].